# NFE2L2 (NFE2 like bZIP transcription factor 2)

Organism: Homo sapiens
Source: TransmiR v3, literature

Activated microRNAs (10):
- hsa-mir-125b-1: feedback loop; PMID 24176857, 25323587
- hsa-mir-125b-2: feedback loop; PMID 24176857
- hsa-mir-126: PMID 26826707
- hsa-mir-140: PMID 26300493
- hsa-mir-146a: PMID 25623956
- hsa-mir-219: MDA-MB-231, ChIP, Luciferase reporter assay; PMID 30106093
- hsa-mir-29a: PMID 25283360
- hsa-mir-29b: PMID 26191170
- hsa-mir-29b-2: PMID 25283360
- hsa-mir-29c: PMID 25283360

Repressed microRNAs (6):
- hsa-mir-1: PMID 23921124
- hsa-mir-106b: feedback loop; PMID 22739985
- hsa-mir-206: PMID 23921124
- hsa-mir-214: PMID 26791102
- hsa-mir-25: feedback loop; PMID 22739985
- hsa-mir-93: feedback loop; PMID 22739985

microRNAs reported both ways (1):
- hsa-mir-29b-1: PMID 25283360, 25323587, 22581777

Regulated microRNAs, direction not stated (9):
- hsa-mir-32: feedback loop; PMID 22581777
- hsa-mir-550a-1: PMID 22581777
- hsa-mir-592: PMID 22581777
- hsa-mir-193b: PMID 22581777
- hsa-mir-1207: PMID 22581777
- hsa-mir-617: PMID 22581777
- hsa-mir-365a: feedback loop; PMID 22581777
- hsa-mir-200c: PMID 22581777
- hsa-mir-181c: PMID 22581777
